deoxyadenosine catabolic process
Rattus norvegicus, Gene Ontology annotations

The chemical reactions and pathways resulting in the breakdown of deoxyadenosine, 2-deoxyribosyladenine, one of the four major nucleosides of DNA.

Identifier: GO:0006157
Synonyms: deoxyadenosine breakdown; deoxyadenosine catabolism; deoxyadenosine degradation
Parent terms: is a deoxyadenosine metabolic process; is a 2'-deoxyribonucleoside catabolic process; is a purine deoxyribonucleoside catabolic process
Aspect: biological process
Evidence codes: IEA electronic annotation; ISO sequence orthology

Genes annotated directly (5):
- Ada (adenosine deaminase): acts upstream of or within, ISO | involved in, ISO
- Pnp (purine nucleoside phosphorylase): acts upstream of or within, ISO | involved in, ISO
- Urad (ureidoimidazoline (2-oxo-4-hydroxy-4-carboxy-5-) decarboxylase): involved in, ISO
- Urah (urate (5-hydroxyiso-) hydrolase): involved in, IEA
- Xdh (xanthine dehydrogenase): involved in, ISO
